Organism: Homo sapiens
Source: miEAA, GO Annotations indirect mature

microRNAs (269):
hsa-miR-4458, hsa-miR-19a-3p, hsa-miR-34b-5p, hsa-miR-3609, hsa-miR-7157-5p, hsa-miR-4668-5p, hsa-miR-3124-3p, hsa-miR-15b-3p, hsa-miR-3916, hsa-miR-6774-5p, hsa-miR-4723-5p, hsa-miR-3163, hsa-miR-375-3p, hsa-miR-4260, hsa-miR-625-5p, hsa-miR-502-5p, hsa-miR-548bb-3p, hsa-miR-3613-3p, hsa-miR-548ah-5p, hsa-miR-133b, hsa-miR-30a-5p, hsa-miR-1253, hsa-miR-8085, hsa-miR-497-5p, hsa-miR-202-3p,
hsa-miR-4299, hsa-miR-570-3p, hsa-miR-191-5p, hsa-miR-597-5p, hsa-miR-140-5p, hsa-miR-522-3p, hsa-miR-27b-3p, hsa-miR-4511, hsa-miR-122-5p, hsa-miR-4701-5p, hsa-let-7g-3p, hsa-miR-3941, hsa-miR-8071, hsa-miR-7109-5p, hsa-miR-187-3p, hsa-miR-1302, hsa-miR-466, hsa-miR-143-3p, hsa-miR-6873-3p, hsa-miR-340-5p, hsa-miR-635, hsa-miR-1271-5p, hsa-miR-194-5p, hsa-miR-99a-5p, hsa-miR-1277-5p,
hsa-miR-548u, hsa-miR-128-3p, hsa-miR-362-3p, hsa-let-7b-5p, hsa-miR-548z, hsa-miR-5001-3p, hsa-miR-383-5p, hsa-miR-4735-5p, hsa-miR-302c-3p, hsa-miR-320a-3p, hsa-miR-6803-5p, hsa-miR-7151-5p, hsa-miR-203a-3p, hsa-miR-7978, hsa-miR-3180-5p, hsa-miR-378a-3p, hsa-miR-185-5p, hsa-miR-4727-5p, hsa-miR-125b-2-3p, hsa-miR-3191-5p, hsa-miR-373-3p, hsa-miR-1236-3p, hsa-miR-181b-5p, hsa-miR-5003-5p, hsa-miR-488-5p,
hsa-let-7d-5p, hsa-miR-6733-3p, hsa-miR-6867-5p, hsa-miR-940, hsa-miR-7161-3p, hsa-miR-1275, hsa-miR-302e, hsa-let-7g-5p, hsa-miR-4795-5p, hsa-miR-24-3p, hsa-miR-520b-3p, hsa-miR-92a-3p, hsa-miR-3200-5p, hsa-miR-6861-3p, hsa-miR-8060, hsa-miR-4639-3p, hsa-miR-6817-3p, hsa-miR-192-5p, hsa-miR-4643, hsa-miR-15b-5p, hsa-miR-588, hsa-miR-17-5p, hsa-miR-210-3p, hsa-miR-4655-5p, hsa-miR-548d-3p,
hsa-miR-223-5p, hsa-miR-8485, hsa-miR-372-3p, hsa-miR-7111-5p, hsa-miR-885-3p, hsa-miR-1468-3p, hsa-miR-4508, hsa-miR-34a-3p, hsa-miR-3175, hsa-miR-6770-5p, hsa-miR-218-5p, hsa-miR-4525, hsa-miR-99b-5p, hsa-miR-448, hsa-miR-217-5p, hsa-miR-195-5p, hsa-miR-6731-5p, hsa-miR-224-5p, hsa-miR-215-5p, hsa-miR-7108-3p, hsa-miR-885-5p, hsa-miR-6124, hsa-miR-6831-5p, hsa-miR-141-3p, hsa-miR-511-3p,
hsa-miR-4298, hsa-miR-6762-3p, hsa-miR-494-3p, hsa-miR-3148, hsa-miR-551b-5p, hsa-miR-100-5p, hsa-miR-449c-5p, hsa-miR-3927-3p, hsa-miR-592, hsa-miR-182-5p, hsa-miR-548as-3p, hsa-miR-342-3p, hsa-miR-3646, hsa-miR-376a-3p, hsa-miR-6084, hsa-miR-10b-3p, hsa-miR-6511a-5p, hsa-let-7a-5p, hsa-miR-150-3p, hsa-miR-520a-3p, hsa-let-7f-5p, hsa-miR-520a-5p, hsa-miR-7161-5p, hsa-miR-125b-5p, hsa-miR-4535,
hsa-miR-548az-5p, hsa-miR-548ac, hsa-miR-196a-5p, hsa-miR-6870-5p, hsa-miR-21-5p, hsa-miR-214-5p, hsa-miR-190a-3p, hsa-miR-6738-3p, hsa-miR-363-5p, hsa-miR-125b-1-3p, hsa-let-7e-5p, hsa-miR-525-5p, hsa-miR-216a-3p, hsa-miR-539-5p, hsa-miR-1827, hsa-miR-6893-5p, hsa-miR-1226-3p, hsa-miR-206, hsa-miR-4670-3p, hsa-miR-7-1-3p, hsa-let-7c-5p, hsa-miR-548c-3p, hsa-miR-548n, hsa-miR-3935, hsa-miR-5011-5p,
hsa-miR-4310, hsa-miR-6764-3p, hsa-miR-6884-3p, hsa-miR-6751-5p, hsa-miR-3617-3p, hsa-miR-302a-3p, hsa-miR-4433a-5p, hsa-miR-630, hsa-miR-133a-3p, hsa-miR-26b-5p, hsa-miR-4789-5p, hsa-miR-5090, hsa-miR-224-3p, hsa-miR-659-5p, hsa-miR-629-3p, hsa-miR-4456, hsa-miR-2467-3p, hsa-miR-6808-5p, hsa-miR-503-5p, hsa-miR-3662, hsa-miR-5586-3p, hsa-miR-4500, hsa-miR-6794-3p, hsa-miR-548at-5p, hsa-miR-6745,
hsa-miR-2682-5p, hsa-miR-548h-3p, hsa-miR-139-5p, hsa-miR-484, hsa-miR-3681-3p, hsa-miR-4539, hsa-miR-335-5p, hsa-miR-603, hsa-miR-145-5p, hsa-miR-302d-3p, hsa-miR-6727-5p, hsa-miR-98-5p, hsa-miR-302b-3p, hsa-miR-5572, hsa-miR-4641, hsa-miR-520c-3p, hsa-let-7i-5p, hsa-miR-5681a, hsa-miR-518c-5p, hsa-miR-4423-3p, hsa-miR-520d-3p, hsa-miR-152-3p, hsa-miR-138-5p, hsa-miR-5010-5p, hsa-miR-7855-5p,
hsa-miR-7-5p, hsa-miR-548t-5p, hsa-miR-675-3p, hsa-miR-450a-2-3p, hsa-miR-27a-3p, hsa-miR-221-3p, hsa-let-7a-2-3p, hsa-miR-6824-3p, hsa-miR-4789-3p, hsa-miR-544a, hsa-miR-34a-5p, hsa-miR-6804-5p, hsa-miR-486-5p, hsa-miR-7110-3p, hsa-miR-33a-3p, hsa-miR-6775-5p, hsa-miR-583, hsa-miR-1294, hsa-miR-5698, hsa-miR-577, hsa-miR-4648, hsa-miR-452-5p, hsa-miR-96-5p, hsa-miR-4433b-5p, hsa-miR-548q,
hsa-miR-3125, hsa-miR-223-3p, hsa-miR-492, hsa-miR-4755-3p, hsa-miR-6859-5p, hsa-miR-103a-3p, hsa-miR-1910-3p, hsa-miR-520e-3p, hsa-miR-4665-5p, hsa-miR-130a-3p, hsa-miR-376c-3p, hsa-miR-183-5p, hsa-miR-3919, hsa-miR-4710, hsa-miR-377-3p, hsa-miR-329-3p, hsa-miR-4800-5p, hsa-miR-16-5p, hsa-miR-6740-5p

microRNA set: positive regulation of protein-containing complex disassembly (GO:0043243)
